Set: T cell activation Homo sapiens P00053
Species: Homo sapiens
Database: Enrichr library Panther 2016
Set type: genes taking part in a curated pathway
Resource: http://www.pantherdb.org/pathway/

Genes (73):
HRAS, PTPRC, PPP3CB, NFATC3, CSK, PIK3C3, PRKCQ, NFKBIA, PIK3CD, CD86, PAK3, HLA-DRA, PPP3CA, MAPK8, PIK3R3, HLA-DMB, FOS, BRAF, PIK3CA, LOC100509457, IKBKB, WAS, NFATC1, MAP2K2, PIK3CB,
PLCG1, PIK3CG, ITPR1, ZAP70, CD3G, CDC42, MAP2K1, PAK1, NCK2, CD247, VAV1, CD74, LCK, NFATC2, SOS1, NRAS, ARAF, LAT, SOS2, MAPK9, CD3D, AKT1, AKT3, PIK3R2, CD28,
LCP2, VAV3, RAF1, HLA-DQA2, MAPK3, CHUK, PPP3CC, JUN, NFKB1, NFKB2, HLA-DOA, CD80, RAC1, AKT2, CD3E, PAK2, HLA-DPA1, VAV2, NCK1, MAP3K1, MAPK1, PIK3R1, NFATC4
